Organism: Drosophila melanogaster
Source: FlyEnrichr library GO Biological Process GeneRIF Predicted zscore
Set type: genes predicted for the term from their co-expression with genes already linked to it

Genes (116):
18w, Act5C, AdamTS-A, alphaTub84B, Ance, ara, Ask1, B-H1, bou, bowl, br, Cad96Ca, Cad99C, CBP, ci, Cirl, ck, crb, CtBP, Ctps, Dad, dally, Dlish, Dll, dlp,
dpp, Dredd, drl, ds, Dys, ec, ed, Egfr, en, esn, exd, eya, eyg, Fas3, fj, fng, fra, ft, fw, fz2, gbb, Gfat1, GILT1, Gli, GNBP3,
grh, gukh, hbs, heph, hh, Hsp27, if, ihog, Inx2, Inx3, Kank, kkv, klar, knk, LamC, lbl, Lrt, magu, mav, mew, mirr, modSP, mth, mthl5, N,
noc, Nrg, Nrx-IV, nub, numb, ogre, Pcf11, pk, PKD, PlexB, Psi, Ptp10D, qsm, Rm62, robo2, rols, rump, salm, salr, sano, sas, sdk, Sema2b, Ser, shf,
shg, sinu, so, stan, tkv, Tm1, tnc, Toll-7, Tollo, trn, uif, vari, vg, wg, wnd, zip

Gene list: Malpighian tubule morphogenesis (GO:0007443)
